hemoglobin complex
Homo sapiens, Gene Ontology annotations

An iron-containing, oxygen carrying complex. In vertebrates it is made up of two pairs of associated globin polypeptide chains, each chain carrying a noncovalently bound heme prosthetic group.

Identifier: GO:0005833
Synonyms: haemoglobin complex
Parent terms: is a protein-containing complex; part of cytosol
Aspect: cellular component
Evidence codes: IBA biological aspect of ancestor; IDA direct assay; IEA electronic annotation; IPI physical interaction; NAS non-traceable author statement; TAS traceable author statement

Genes annotated directly (11):
- AHSP (alpha hemoglobin stabilizing protein): part of, NAS PMID:12066189
- CYB5R3 (cytochrome b5 reductase 3): part of, TAS PMID:1400360
- HBA1 (hemoglobin subunit alpha 1): part of, IPI PMID:15449937; IPI PMID:16765986; IDA PMID:19740759; TAS PMID:7555018; 4 more
- HBB (hemoglobin subunit beta): part of, NAS PMID:10588683; NAS PMID:1301199; TAS PMID:1540659; IPI PMID:16765986; 5 more
- HBD (hemoglobin subunit delta): part of, IPI PMID:15449937; TAS PMID:7555018; IEA; IBA
- HBE1 (hemoglobin subunit epsilon 1): part of, IPI PMID:11159543; TAS PMID:7555018; IPI PMID:9665850; IEA; 1 more
- HBG1 (hemoglobin subunit gamma 1): part of, IPI PMID:11514664; IPI PMID:6683087; IEA; IBA
- HBG2 (hemoglobin subunit gamma 2): part of, IPI PMID:6683087; IPI PMID:881729; IEA; IBA
- HBM (hemoglobin subunit mu): part of, IEA; IBA
- HBQ1 (hemoglobin subunit theta 1): part of, TAS PMID:7555018; IEA; IBA
- HBZ (hemoglobin subunit zeta): part of, IPI PMID:11159543; IPI PMID:24100324; IPI PMID:6683087; TAS PMID:7555018; 2 more
